Organism: Gallus gallus
Source: Gene Ontology annotations
Aspect: molecular function
Evidence codes: IEA electronic annotation

Genes annotated directly (1):
- BRD3 (bromodomain containing 3): enables, IEA

GO term: histone H3K9cr reader activity
A histone reader that recognizes a histone H3 crotonylated at lysine 9.
Identifier: GO:0140019
Parent terms: is a histone H3 reader activity
